GO term: C-acetyltransferase activity
Species: Bos taurus
Database: Gene Ontology annotations
Description: Catalysis of the transfer of an acetyl group to a carbon atom on the acceptor molecule.
Identifier: GO:0016453
Parent terms: is a acetyltransferase activity
Child terms with annotated genes: acetyl-CoA C-acetyltransferase activity (6); glycine C-acetyltransferase activity (1)
Aspect: molecular function
Evidence codes: IEA electronic annotation

Genes annotated directly (1):
- ACAT1 (acetyl-CoA acetyltransferase 1): enables, IEA

Further genes annotated to more specific terms (6):
ACAA1, ACAA2, ACAT2, GCAT, HADHB, SCP2
